# PLK3 (polo like kinase 3)

Organism: Homo sapiens
Source: KEA3, Cheng.KSIN library
Content: kinase-substrate interactions compiled by Cheng and colleagues

Substrates (22):
- ATF2 (activating transcription factor 2)
- BCL2L1 (BCL2 like 1)
- BRCA1 (BRCA1 DNA repair associated)
- CALU (calumenin)
- CCNB1 (cyclin B1)
- CDC25A (cell division cycle 25A)
- CDC25C (cell division cycle 25C)
- CHEK2 (checkpoint kinase 2)
- ETS1 (ETS proto-oncogene 1, transcription factor)
- HIF1A (hypoxia inducible factor 1 subunit alpha)
- HSP90AB1 (heat shock protein 90 alpha family class B member 1)
- JUN (Jun proto-oncogene, AP-1 transcription factor subunit)
- MTA1 (metastasis associated 1)
- NPM1 (nucleophosmin 1)
- PTEN (phosphatase and tensin homolog)
- SNCA (synuclein alpha)
- SNCB (synuclein beta)
- TOP2A (DNA topoisomerase II alpha)
- TP53 (tumor protein p53)
- VRK1 (VRK serine/threonine kinase 1)
- XRCC1 (X-ray repair cross complementing 1)
- YWHAE (tyrosine 3-monooxygenase/tryptophan 5-monooxygenase activation protein epsilon)
